# congenital dyserythropoietic anemia type I

Organism: Rattus norvegicus
Source: Alliance of Genome Resources disease annotations
Evidence codes: IEA electronic annotation

A congenital dyserythropoietic anemia characterized by autosomal recessive inheritance of macrocytic anemia, ineffective erythropoiesis, and secondary hemochromatosis.

Associated genes (1):
- Cdan1 (codanin 1): implicated via orthology, IEA based on cdan1 (Dre)

Further genes annotated to more specific terms (1):
Cdin1

Identifier: DOID:0111396
Synonyms: CDA1; CDA I; CDA type 1; CDA type I; Congenital dyserythropoietic anaemia type 1; congenital dyserythropoietic anaemia type I
Parent terms: is a congenital dyserythropoietic anemia
Child terms with annotated genes: congenital dyserythropoietic anemia type Ib (1); congenital dyserythropoietic anemia type Ia (1)
